# gamma-aminobutyric acid:proton antiporter activity (GO:0140800)

Organism: Homo sapiens
Source: miEAA, GO Annotations indirect mature

microRNAs (1):
hsa-miR-148b-3p
